positive regulation of fat cell apoptotic process
Mus musculus, Gene Ontology annotations

Any process that activates or increases the frequency, rate or extent of fat cell apoptotic process.

Identifier: GO:1904651
Synonyms: positive regulation of adipocyte apoptotic process; positive regulation of adipose cell apoptotic process; up regulation of adipocyte apoptotic process; up regulation of adipose cell apoptotic process; up regulation of fat cell apoptotic process; up-regulation of adipocyte apoptotic process
Parent terms: is a positive regulation of apoptotic process; is a regulation of fat cell apoptotic process
Regulates: positively regulates fat cell apoptotic process
Aspect: biological process
Evidence codes: IEA electronic annotation; ISO sequence orthology

Genes annotated directly (1):
- Lep (leptin): involved in, ISO; IEA
